IAA1 (AT4G14560)
Arabidopsis thaliana, AGRIS AtRegNet

Confirmed direct targets, PMID 25533953 (1):
- PHB (Homeobox-leucine zipper family protein / lipid-binding START domain-containing protein)
